# congenital disorder of deglycosylation 1

Organism: Drosophila melanogaster
Source: Alliance of Genome Resources disease annotations
Evidence codes: IEA electronic annotation

A carbohydrate metabolic disorder that is characterized by global developmental delay, hypotonia, abnormal involuntary movements, and alacrima or poor tear production and that has material basis in homozygous or compound heterozygous mutation in the NGLY1 gene on chromosome 3p24.

Associated genes (1):
- Pngl (PNGase-like): implicated, CEA (P{UASp-Pngl.C303A}unspecified) PMID:35653343; CEA (P{TRiP.HMJ21590}unspecified) PMID:29346549; CEA (Pngl<ex20>) PMID:20479940; 20 more | implicated via orthology, IEA based on NGLY1 (Hsa), Ngly1 (Rno), PNG1 (Sce)

Identifier: DOID:0060728
Synonyms: CDDG; CDDG1; deficiency of N-glycanase 1; NGLY1-CDDG; NGLY1-deficiency; NGLY1-related condition
Parent terms: is a autosomal recessive disease; is a congenital disorder of deglycosylation
